Relations of Homo sapiens IGSF9 in curated interaction databases, through Pathway Commons

IGSF9 interacts with ASCC2 (IntAct/BioGRID) [PMID 16169070]; BTNL2 (BioGRID) [PMID 33961781]; CBLN4 (BioGRID) [PMID 33961781]; CYB5B (IntAct/BioGRID) [PMID 32296183]; FBXO2 (BioGRID) [PMID 33961781]; HNRNPL (BioGRID) [PMID 28611215]; MAGI1 (IntAct) [PMID 28514442]; PAQR5 (IntAct/BioGRID) [PMID 32296183]; SHANK3 (IntAct/BioGRID) [PMID 21653829]; TMEM65 (IntAct/BioGRID) [PMID 32296183].